Organism: Drosophila melanogaster
Source: ChIP-Atlas target genes
Method: ChIP-seq peaks within 1 kb of the transcription start site, averaged over public experiments; at most 1,000 genes are listed

Genes ranked by mean peak score (1000):
smash, mew, CG15742, Spn28Db, mtd, Tim17b1, ORY, CG43844, Rsbp15, CG4860, p23, nxf4, CG33465, chn, CG4293, Appl, CG1607, Actn3, Act42A, jet, Jon25Biii, Cipc, PAN3, CG32486, N,
CG14903, Oatp30B, Asator, Gp150, pk, CG31871, CG34458, CG13921, dnt, CG13086, CG12986, CG13912, Sgs3, CG33272, CG4390, CG31909, CG42680, Acsl, MFS3, jagn, side-II, Cph, ds, ed, CG31869,
Egfr, CG30289, modSP, Lnk, CG10177, CG31928, Pomp, Eh, CG13306, SPoCk, CG42662, psq, EDTP, MCU, CG34054, CG6429, CG6421, CG17230, mIF2, CG8306, pan, unc-5, CG6465, nuf, nan,
CG5674, Pgant9, CG7692, CAHbeta, IM18, Eglp1, CG43209, CG10332, btsz, Npc2b, CG11608, CG14321, tara, CG9380, CG11815, acs, CG9988, CG10011, Akt, zfh2, CG3655, CG13896, COX7AL2, CG34345, Spn77Bb,
CG4942, CG4911, ab, Eip74EF, CG9663, Sox14, CG11050, dpy, Wdr62, alph, CG31041, ex, CG3788, CG30428, Ogdh, CG43658, Rpn10, Rab26, Pc, RpS15, CG4927, Roe1, Nadk1b, CG6602, pum,
fru, TER94, grh, CG33626, CG30050, Sema1b, HPS4, SP, Orp8, dsx, Paip2, cv-c, CG5953, for, Rlip, CG15279, CG4839, blot, CG8180, Gnf1, PKD, Aldh, kek5, comt, RabGGTa,
InR, nub, CG6055, CG43121, mlt, Irk3, put, His4r, CG11145, RapGAP1, Letm1, Ir60b, Mhcl, bowl, Dlg5, CG4970, rst, Sdr, Cyp12b2, kug, Taf1, CG15517, apt, l(3)80Fg, Claspin,
Dpit47, Adf1, bbg, rho, CrzR, goe, sty, jing, Imp, sp3, CG14762, CG15822, PhKgamma, CycA, SpdS, Calr, CG5767, CG34005, DIP-iota, Arms, Ugt316A1, Sfxn2, CG33298, Fuca, CG11714,
magu, Ip6k, ago, hbs, nemy, CG15025, D19A, CG7386, rdo, elfless, ck, SKIP, vri, numb, NijB, Hsp70Bb, ph-p, CG31816, ft, ced-6, twz, CG32473, CG17544, Gdap2, Orct2,
G9a, CG3038, Tgi, Abp1, Rca1, pyr, Gdi, CG42806, CG6023, HmgZ, bun, tws, step, RhoGAPp190, Diap1, Btk, Agpat4, mtTFB1, Ccdc56, CG11658, dbr, CG2812, CG46339, PRAS40, rho-7,
CG8298, Mpcp2, CG43246, daw, Sema2b, pes, CG6959, raskol, hry, chinmo, Cyp6a16, Bcat, CG5346, CG10232, Wnt2, CG4702, CG32447, CG10936, Su(z)2, Mmp1, CG10543, CG11791, CG18507, Socs36E, qsm,
Sdb, Syn2, CG32196, kkv, dve, CG9399, CG14100, Pbp49, Pabp2, CG42516, lobo, CG11686, Ace, Ac13E, ko, NimC3, ICA69, Tmem131, ATPCL, eIF4G2, Fib, CG4496, CG33111, CG3085, ftz-f1,
nrv1, Ndfip, Krn, CG7484, Lk6, CG15098, CG15083, sd, Cdc14, Trp1, Myo61F, Lmpt, CG43861, Nbr, Noc2, tou, Tet, crp, GstD1, fend, Ptp61F, Pka-R2, CG6073, ssp3, shn,
CG1888, Np, shot, eyg, Galphai, CG43072, CG42342, Or67b, Cyp40, nolo, CG14505, CG42748, CG33177, E(spl)m2-BFM, TM4SF, CG33679, ci, CG17896, CG17778, Drat, CG6885, Mnr, RhoGEF64C, Miga, CG6497,
CG1440, CG43759, CG18528, CG12206, Acox3, spz6, pippin, Lasp, Cad74A, CG43954, nsl1, dac, EcR, dikar, uif, jim, Clic, Sqor, CG14073, ph-d, Abl, raw, mam, CG5555, myd,
vsg, SH3PX1, CG32812, Adss, br, CG7707, Afg3l2, bip1, tacc, eIF2Bbeta, bark, atms, Ugalt, CG1172, Spn27A, CG34310, noc, Trx2, Unc-115a, aru, Septin1, if, fs(1)h, Nrg, PolI,
CG2059, CG1677, Tdg, Pur-alpha, LanB2, CycG, tsl, Hsp70Bc, CG4269, BBS8, stan, ara, Tl, CkIalpha, AOX4, spi, CG9331, ths, fd96Cb, Mob2, retn, Kdm2, Cda5, stg, CG45544,
Dsp1, CG9921, saturn, Obp83g, Desat1, CG14502, Hex-A, Glys, CG8854, CG14186, Aps, tkv, CG13300, MFS10, CG42788, CG32638, CG32195, CG15717, vas, solo, TfIIS, Snp, Pep, NK7.1, Ire1,
Df31, CG13501, Mrm2, caps, Wbp2, Magi, Hnf4, CG10948, pnt, Polr1D, cib, Nedd4, Best1, upSET, Spn, SerT, PIG-Z, CG45069, CG3961, wit, Hil, CG9945, osp, Abcd3, Kank,
mrt, ERR, Atg18a, spri, pdgy, mthl5, kmr, crb, CG9030, CG5715, exp, cwo, RpL32, Hr39, Esyt2, CG7943, Cftr, CG31626, Qsox2, CG18011, mRpS26, Gyf, CG13698, Spn88Ea, lola,
CG42354, CG42353, par-1, GstE12, CG6282, CG5989, mRpL13, Tob, CG10602, shep, mRpL47, drpr, Kdm3, CG8176, CG5273, CG32259, rt, pelo, msi, hoip, RpS9, Pka-C1, CG33703, bin3, Meltrin,
Ibf2, Ibf1, dos, Rm62, gkt, Mad, CG18343, Atpalpha, dan, TAF1C-like, RpL30, MESK2, CG2924, sdt, Orai, Mkp3, Mbs, CG5639, Zip89B, CG31145, betaTub56D, lmgB, lmgA, gro, Rtnl1,
Hsp70Ba, CG46385, CG17834, nclb, grn, Dph1, CG5151, CG30016, CG30015, CG14567, CG14566, cu, Pdi, Idgf4, CG14984, mmy, disco-r, NKAIN, Akap200, CG12581, CG12128, tna, Cyp1, lolal, Ziz,
P5cr-2, Obp28a, Myo31DF, CG6094, CG5823, CG30323, sesB, pic, fus, Mcr, CG7966, CG43711, Bsg, Ant2, tun, rictor, hyd, galectin, Vav, CG8249, Gli, heca, Hdc, LRP1, CG14757, Thor,
ps, Pgant5, CG5828, kek1, Atet, CG45060, CG31122, CG10864, CG10494, AGO2, Osi8, CG43448, CG33958, Baldspot, dbo, DCP2, His2B:CG33910, His2B:CG33902, His2B:CG17949, CG1146, zf30C, CG46398, ATP8B, klar, GstT4,
aop, toc, GstS1, Gprk1, CG6424, CG46315, tutl, Ugt302C1, Mdr49, CG14441, CG14440, usp, brwl, CG4313, CG2321, CG2006, Actn, 312, Svil, Cyp28d1, CG3609, CG15390, gw, Moe, KP78b,
KP78a, mfr, Tsp66E, Rbp9, Pen, CG43319, eIF4E1, Fur2, Eip75B, chas, crol, His2B:CG33908, His2B:CG33906, His2B:CG33900, His2B:CG33888, His2B:CG33886, His2B:CG33884, His2B:CG33880, His2B:CG33878, His2B:CG33870, sfl, wun, sktl, insc, gem,
CG9098, CG46319, mtgo, Msp300, E(spl)m3-HLH, Nuak, Sap130, Pde8, Hr3, l(1)G0289, CG3349, dnc, Tsp39D, REPTOR, Fkbp14, Efa6, CG46395, CG11357, lilli, fd96Ca, Idgf6, CG6785, CG6770, CG4622, dachs,
orb, Sap-r, Dok, Cdc16, Atg5, Nup93-1, dap, CrebA, CG16736, His4:CG33909, His4:CG33905, His4:CG33903, His4:CG33901, His4:CG33889, His4:CG33887, His4:CG33885, His4:CG33883, His4:CG31611, His3:CG33866, His3:CG33863, His3:CG33860, His3:CG33857, His3:CG33854, His3:CG33851, His3:CG33848,
His3:CG33845, His3:CG33842, His3:CG33839, His3:CG33836, His3:CG33833, His3:CG33830, His3:CG33827, His3:CG33824, His3:CG33821, His3:CG33818, His3:CG33815, His3:CG33812, His3:CG33809, His3:CG33806, His3:CG33803, His3:CG31613, Duox, obst-B, egl, PRL-1, Mur2B, Hsc70-5, EndoGI, Drep1, CG8531,
CG10428, wnd, Boot, stwl, mub, mid, jar, Hsp70Bbb, CG3919, CG9674, Pcif1, mgl, Tis11, CG11964, pAbp, cg, Sxl, Ptp10D, qkr54B, Tes, Pka-C3, ich, capu, Scr, Roc2,
Galphaq, CG8372, CG8360, CG8353, CG45086, CG42268, Buffy, tsh, siz, Pdp1, Myo10A, CG9171, Lrt, CG7326, Dora, sky, mei-P26, larp, ckd, Ncc69, Lpin, Drak, CG43739, ogre, NTPase,
Unr, Pisd, CG9801, Nasp, Kpc1, CG42542, Atg6, Tsp96F, SppL, Rac2, Tmep, rut, Su(Tpl), Sox21b, Set2, CG34130, CG1998, Cad99C, yps, GATAd, Tre1, Gr5a, CG43192, mura, RnpS1,
HisRS, Bx, sgll, sgl, Sesn, CG46429, CG31038, CG2993, peg, wake, jigr1, gish, cnc, Lsd-2, CG30389, grnd, CG10283, lab, Not1, CG7011, CG2003, Nt5c, Arp2, hid, E5,
Chd64, CG6656, rdx, Ptip, CG11275, CG11170, ASPP, Vti1b, Vha100-2, His2A:CG33865, His2A:CG33862, His2A:CG33850, His2A:CG33847, His2A:CG33844, His2A:CG33841, His2A:CG33838, His2A:CG33835, His2A:CG33832, Cpr49Ah, CG42762, CG32982, CG1142, CAP, ben, Iswi,
CG33672, Mvk, Cad86C, AcCoAS, tio, UQCR-Q, RNASEK, CG11655, His2A:CG33829, His2A:CG33826, His2A:CG33823, His2A:CG33820, His2A:CG33817, His2A:CG33814, His2A:CG33808, His2A:CG31618, CHKov1, lbl, NFAT, CG2691, CG13560, Xrp1, mfas, drongo, sqd,
CG6966, CG32365, pros, melt, Scsalpha1, RhoL, Mcm7, Cad87A, CG9003, CG34228, CG31211, CG15536, CG12054, ATPsynC, fok, esg, bnb, Tpc1, sea, nahoda, Ubc6, SkpA, Hmt4-20, Cbl, Ae2,
Wnt5, Stat92E, E(spl)mbeta-HLH, l(2)gl, UbcE2H, Alh, net, CG32795, CG32767, ttk, l(3)neo38, Top1, yrt, myo, lin-52, bam, Ugt36D1, Sfxn1-3, Jupiter, Fhos, Cyp4e2, CG15771, CG14710, CG12824, CG12643,
Vamp7, Sting, His2B:CG33868, mirr, Ir68a, stck, kuk, imd, PyK, Keap1, His2B:CG33882, Dp1, hh, atos, CG13631, Uba1, capt, Vps33B, Tango14, IntS6, Fur1, bsd, Rtel1, CG32369, mnb,
brk, wech, rhea, bab2, Reph, Nup153, Inx3, Hml, CheB93b, CG9784, snRNP-U1-70K, ppk29, klhl10, eEF5, Pgant1, Oatp74D, CG6333, CG31688, Ubi-p63E, nej, mus312, mrva, eRF3, SC35

Factor: ab (abrupt)
